Organism: Bos taurus
Source: Gene Ontology annotations
Aspect: biological process
Evidence codes: IEA electronic annotation

Genes annotated directly (1):
- STX2 (syntaxin 2): involved in, IEA

Further genes annotated to more specific terms (57):
ABCA12, ACTA2, AMOTL2, ATF4, BFSP1, BMP4, BMP5, BMP6, CDH2, CDH5, CLDN3, COL18A1, CUL3, DLL1, DSP, F11R, F2RL1, FOXJ1, GJA1, GRHL2, HPSE, IL6ST, JAG1, KCTD10, KDF1,
LUZP1, MET, MIR541, MSN, NOTCH1, NOTCH2, NPHS1, PAX6, PDE2A, PDPK1, PECAM1, PPP1R16B, PROX1, PROX2, RAB13, RAB25, RAP1A, RAP1B, RAP2C, RAPGEF2, RILPL1, RILPL2, ROS1, SIPA1L3, SIX3,
SRC, TJP2, TJP3, TMEM79, TMOD1, VSIG1, YAP1

GO term: epithelial cell development
The process whose specific outcome is the progression of an epithelial cell over time, from its formation to the mature structure. An epithelial cell is a cell usually found in a two-dimensional sheet with a free surface.
Identifier: GO:0002064
Parent terms: is a cell development; part of epithelial cell differentiation
Child terms with annotated genes: endothelial cell development (21); columnar/cuboidal epithelial cell development (4); epithelial cell maturation (3); pancreatic A cell development (1); type B pancreatic cell development (7); keratinocyte development (2); epithelial cell morphogenesis (12); Sertoli cell development (1); lens fiber cell development (5); glomerular mesangial cell development (2); glomerular epithelial cell development (4)
